Relations of Homo sapiens PDZRN4 in MSigDB transcription factor motif sets, through Pathway Commons

PDZRN4 has its expression controlled by ALX1; ATP12A; CBFA2T2; CBFA2T3; CDC5L; CDX2; CEBPG; CUX1; DDIT3; EBF2; ELK1; ETS1; ETS2; ETV4; FOXA2; FOXD1; FOXF2; FOXJ1; FOXO3; FOXO4; FOXQ1; GATA1; HNF1A; HOXA4; IRF1.
PDZRN4 has its expression controlled by JUN; KLF12; LEF1; LHX3; MECOM; MEF2A; MEIS1; MYB; NF1; NFE2L2; NR3C1; ONECUT1; PAX4; PAX5; PBX1; PITX2; POU1F1; POU2F1; POU3F2; POU6F1; PRRX2; RFX1; RUNX1; SOX5; SREBF1.
PDZRN4 has its expression controlled by SRY; STAT6; TLX2; TRAF4; VSX1; YY1; ZEB1; ZHX2.